Compound: TICAGRELOR
Species: Homo sapiens
Database: Probes & Drugs

Targets (18):
- SLC6A3 (solute carrier family 6 member 3): biochemical pActivity 6.33
- KCNH2 (potassium voltage-gated channel subfamily H member 2): biochemical pActivity 4.57
- DRD3 (dopamine receptor D3): biochemical pActivity 4.69
- P2RY13 (purinergic receptor P2Y13): cellular pActivity 5.85
- PGR (progesterone receptor): biochemical pActivity 5.12
- SLC29A1 (solute carrier family 29 member 1 (Augustine blood group)): inhibitor; biochemical pActivity 7.3
- TMEM97 (transmembrane protein 97): biochemical pActivity 5.89
- PTGS1 (prostaglandin-endoperoxide synthase 1): biochemical pActivity 4.58
- P2RY12 (purinergic receptor P2Y12): inhibitor, negative allosteric modulator, antagonist; biochemical pActivity 8.59; cellular pActivity 5.91; drug target
- PDE3A (phosphodiesterase 3A): biochemical pActivity 4.77
- GPR183 (G protein-coupled receptor 183): cellular pActivity 5.31
- PDE4A (phosphodiesterase 4A): biochemical pActivity 4.67
- DRD1 (dopamine receptor D1): biochemical pActivity 4.83
- CHRM1 (cholinergic receptor muscarinic 1): cellular pActivity 5.08
- FPR3 (formyl peptide receptor 3): cellular pActivity 5.43
- TBXA2R (thromboxane A2 receptor): cellular pActivity 5.2
- SLC6A2 (solute carrier family 6 member 2): biochemical pActivity 4.83
- ADORA3 (adenosine A3 receptor): biochemical pActivity 6.97
